GO term: positive regulation of translational initiation
Species: Bos taurus
Database: Gene Ontology annotations
Description: Any process that activates or increases the frequency, rate or extent of translational initiation.
Identifier: GO:0045948
Synonyms: up regulation of translational initiation; up-regulation of translational initiation; upregulation of translational initiation
Parent terms: is a regulation of translational initiation; is a positive regulation of translation
Regulates: positively regulates translational initiation
Child terms with annotated genes: positive regulation of translational initiation in response to stress (2); positive regulation of cytoplasmic translational initiation (4)
Aspect: biological process
Evidence codes: IBA biological aspect of ancestor; IEA electronic annotation; ISS sequence or structural similarity

Genes annotated directly (2):
- UHMK1 (U2AF homology motif kinase 1): involved in, IBA; IEA
- HABP4 (hyaluronan binding protein 4): involved in, IBA; IEA

Genes annotated directly: involved in, IEA (12):
- DHX29 (DExH-box helicase 29)
- BOLL (boule homolog, RNA binding protein)
- LARP1 (La ribonucleoprotein 1, translational regulator)
- YTHDF3 (YTH N6-methyladenosine RNA binding protein F3)
- MTOR (mechanistic target of rapamycin kinase)
- YTHDF1 (YTH N6-methyladenosine RNA binding protein F1)
- EIF2B3 (eukaryotic translation initiation factor 2B subunit gamma)
- EIF2B5 (eukaryotic translation initiation factor 2B subunit epsilon)
- EIF2B4 (eukaryotic translation initiation factor 2B subunit delta)
- RPS6KB1 (ribosomal protein S6 kinase B1)
- EIF2B1 (eukaryotic translation initiation factor 2B subunit alpha)
- RPS6KB2 (ribosomal protein S6 kinase B2)

Shown not to apply (1):
- YTHDF2 (YTH N6-methyladenosine RNA binding protein F2)

Further genes annotated to more specific terms (6):
- DNAJC3 (DnaJ heat shock protein family (Hsp40) member C3)
- METTL3 (methyltransferase 3, N6-adenosine-methyltransferase complex catalytic subunit)
- PKP1 (plakophilin 1)
- PPP1R15A (protein phosphatase 1 regulatory subunit 15A)
- SH3BGRL (SH3 domain binding glutamate rich protein like)
- YTHDF2 (YTH N6-methyladenosine RNA binding protein F2)
